transthyretin
Homo sapiens, Harmonizome dataset GeneRIF Biological Term Annotations

Set type: biological term
Association: gene-biological term associations from literature-supported statements describing functions of genes
Measurement: association by literature curation

Genes (26):
APOE, CFH, FGG, C3, CLU, APCS, IGFBP3, CRYAB, TTR, SNCA, HP, SAA1, APP, ALB, GSN, HNF4A, STT3B, APOA1, CST3, PARK7, LEP, RBP4, PRNP, F2, IGF1,
IGFBP1
